Organism: Homo sapiens
Source: Enrichr library Rummagene signatures
Set type: gene sets mined from supplementary tables of open-access papers
Resource: https://rummagene.com/

Labelled down (33):
- ADH1A (alcohol dehydrogenase 1A (class I), alpha polypeptide)
- ADH1B (alcohol dehydrogenase 1B (class I), beta polypeptide)
- ADH1C (alcohol dehydrogenase 1C (class I), gamma polypeptide)
- ATP1A2 (ATPase Na+/K+ transporting subunit alpha 2)
- CAMKK1 (calcium/calmodulin dependent protein kinase kinase 1)
- CEBPA (CCAAT enhancer binding protein alpha)
- CIART (circadian associated repressor of transcription)
- DBP (D-box binding PAR bZIP transcription factor)
- ERCC6 (ERCC excision repair 6, chromatin remodeling factor)
- FBXL22 (F-box and leucine rich repeat protein 22)
- FCER1A (Fc epsilon receptor Ia)
- FRMD7 (FERM domain containing 7)
- GAS1 (growth arrest specific 1)
- GDF7 (growth differentiation factor 7)
- HLF (HLF transcription factor, PAR bZIP family member)
- KCNE3 (potassium voltage-gated channel subfamily E regulatory subunit 3)
- NR1D2 (nuclear receptor subfamily 1 group D member 2)
- NUDT6 (nudix hydrolase 6)
- OSR2 (odd-skipped related transciption factor 2)
- P2RX6 (purinergic receptor P2X 6)
- P2RY1 (purinergic receptor P2Y1)
- PCDH18 (protocadherin 18)
- PER3 (period circadian regulator 3)
- PLEKHH2 (pleckstrin homology, MyTH4 and FERM domain containing H2)
- PPL (periplakin)
- PPP1R3C (protein phosphatase 1 regulatory subunit 3C)
- PRND (prion like protein doppel)
- QPRT (quinolinate phosphoribosyltransferase)
- RAP2C (RAP2C, member of RAS oncogene family)
- RUNX1T1 (RUNX1 partner transcriptional co-repressor 1)
- TEF (TEF transcription factor, PAR bZIP family member)
- TRIM2 (tripartite motif containing 2)
- ZNRF3 (zinc and ring finger 3)

Gene set: PMC8604334-pone.0260119.s002.xlsx-TNLvsTL ROM downDEG-List Of Down-Regulated DEGs In TL ROM Relative To TNL After TPM 1 5 Median Fold Filtering
Study: PMC8604334
